# immunodeficiency 55

Organism: Mus musculus
Source: Alliance of Genome Resources disease annotations
Evidence codes: IEA electronic annotation

A combined immunodeficiency characterized by intrauterine growth retardation and a defect in DNA replication causing impaired immune cell differentiation in the bone marrow resulting in natural killer cell deficiency and chronic neutropenia that has material basis in homozygous or compound heterozygous mutation in the GINS1 gene on chromosome 20p11.21.

Associated genes (1):
- Gins1 (GINS complex subunit 1): implicated via orthology, IEA based on GINS1 (Hsa)

Identifier: DOID:0111993
Synonyms: combined immunodeficiency due to GINS1 deficiency; IMD55
Parent terms: is a autosomal recessive disease; is a combined immunodeficiency
